# agammaglobulinemia 1

Organism: Homo sapiens
Source: Alliance of Genome Resources disease annotations
Evidence codes: IAGP association of genotype and phenotype

An agammaglobulinemia that has material basis in homozygous or compound heterozygous mutation in the mu heavy-chain gene (IGHM) on chromosome 14q32.

Associated genes (1):
- IGHM (immunoglobulin heavy constant mu): implicated, IAGP

Identifier: DOID:0081136
Synonyms: Agammaglobulinemia 1, Autosomal Recessive; AGM1; autosomal recessive agammaglobulinemia due to IGHM defect
Parent terms: is a autosomal recessive disease; is a agammaglobulinemia
